# protein prenylation

Organism: Arabidopsis thaliana
Source: Gene Ontology annotations
Aspect: biological process
Evidence codes: IDA direct assay; IMP mutant phenotype; ISS sequence or structural similarity

The covalent attachment of a prenyl group to a protein; geranyl, farnesyl, or geranylgeranyl groups may be added.

Genes annotated directly (4):
- AGG2 (G-protein gamma subunit 2): involved in, IMP PMID:17158913
- ERA1 (Prenyltransferase family protein): acts upstream of or within, IMP PMID:10948248
- FTA (farnesyltransferase A): acts upstream of or within, IDA PMID:15128936
- GG1 (Ggamma-subunit 1): involved in, ISS

Further genes annotated to more specific terms (5):
BR6OX2, PGGT-I, RGTA1, RGTB1, RGTB2

Identifier: GO:0018342
Synonyms: protein amino acid prenylation
Parent terms: is a protein modification process; is a prenylation
Child terms with annotated genes: protein farnesylation (3); protein geranylgeranylation (5)
